Organism: Homo sapiens
Source: ChEA3 tissue library, upper GI
Content: genes co-expressed with the factor in samples of this tissue

Co-expressed genes (300):
WNK1 MROH9 STAP1 VPS13B ARHGEF12 MYSM1 CCDC141 RPL7P6 USP24 CHAMP1 TET2 RP11-473O4.1 C16orf78 RP11-158I3.1 RP11-603K19.1 SOCS5P2 HMGB1P37 OR1N2 GDPD4 SLC12A3 FBXL5 ZDHHC21 RP4-535B20.2 DOCK9 RP11-299H22.3
RAPH1 PPP1CB FAM135A GOLGA4 QRSL1P3 ZFAND5 ABLIM1 BNIP3P40 DICER1 RPL7L1P12 GS1-115G20.2 TC2N RP11-188I24.1 RP11-844G16.1 WDR74 RP11-311B14.1 DYSF PCDHGA9 MTCYBP19 RP11-591L14.1 HECTD1 MACF1 CDC42BPA HMGB3P9 MTND5P29
RP1-37M3.8 SH2D1B USP53 METTL21AP1 TAS2R43 GBP2 LRRC72 CLTC SKIC3 LHPP HIPK3 AFF1 SYNPR SNX25 SETD7 ATL3 RP11-317F20.2 DCUN1D4 CLEC3B RPL23AP49 RP11-673D15.8 AHNAK RICTOR SPTSSB RP11-355O1.7
OR7A5 COBLL1 RHOT1P2 ELOA3BP CYP7A1 TRIM22 MTRNR2L8 TACC1 RIPK1 RPL7P24 SPATA13 SP4 ACOX1 HLA-DOA NMUR2 AC124914.3 CRIPTOP6 ZNF117 HSFX2 VPS26B RP11-635N19.2 SH3D19 CYP4Z2P TMEM14EP SYNE2
AK3P5 FSBP FBXO38 COG3 NBPF19 UBBP5 JAK2 RP11-8L18.2 LHX9 AP004289.2 DDX3X OCLM SACK1A GPR52 LRRC55 CLIP1 TNRC18P2 DST H2AC6 CPTP AXDND1 KDM7A CDK13 SMC6 BMPER
AL590762.7 LMO2 RPL21P126 RP11-117N2.2 PHF10 SERINC1 RP11-685B14.3 RP11-144O23.22 PRDX3P1 RP11-272L13.4 STK16 C1GALT1P1 RPL5P2 DPPA3 KIAA0232 CTD-2540L5.9 LNPEP HUWE1 GPD1L PCDHB5 AC019070.1 EFCAB14 EIF4EBP2 RP11-263K19.8 MPDZ
AC015922.5 MTCO2P20 UBR3 RP3-419C19.2 SMG1P3 RP11-524C21.1 BRWD1 RPL21P71 PRDM1 LHFPL3 RGN LRRC37A4P PTPRVP ATP1B1 AP000797.2 PIGFP2 YOD1 ADORA3 HPSE2 PCYT1A EIF3KP2 GLUL ANKRD20A11P TMCC3 NTN1
RP11-667K14.8 IL6ST TXLNGY CTAGE7P POLR3DP1 FUT2 YRDCP1 RHOT1P1 SLK ADNP2 GBP6 SPTAN1 ATG3 MTND5P14 FOSL2 RP11-397J20.1 TRAK1 ITGAV CAPNS1P1 BNIP3P39 RNF169 TAS2R19 MARK2P8 AKT3 RANBP2
CACNA2D4 EIF4E2P1 KIF13B MFN1 DUSP8P5 CDV3 RP11-72B4.2 MARCHF7 POMZP3 PDHA1P1 IL18 RP11-616M17.1 UTRN SORT1 CYLD ARL4AP1 PDZRN4 AC097721.1 A2M ZC3H4 RTL8B UTY VPS13D TPMTP2 MTCO3P29
CDY4P RAB10 MAPK6P3 HIPK1 ACE AC108925.1 LRP6 RALGAPA1 GAREM1 IFNK BLTP1 GCOM1 SCEL RP11-689E3.2 ELL2 SLC2A3P2 TMPPE PLCG2 MAST4 AC092155.1 TAS2R3 ITPR2 RP11-483K5.2 HECTD4 RP11-445J14.1
AC013264.1 TIMM10B B3GNT2 GIMAP8 DGKH KCTD3 ATP8A2P2 TBC1D3P2 PPP2R2A RP11-330L19.2 RP11-160A9.3 HIGD1AP16 TLE3 LETM1 RND3 PIP5K1C BNIP3P24 KMT2B SDR16C5 ATP13A4 CLDN20 PLCB4 RP4-814D15.1 RIT2 ITGB8
EHF WDR27 ADH7 CRIPTOP5 RPL23AP96 RP11-602M11.4 SSH2 VN1R21P RP11-56B16.1 RP11-54I5.1 ENO1P3 RBL2 COL12A1 LPP RP11-288K12.1 TEAD1 MED7 RPL7L1P2 SUMO2P1 THAP12P7 RP5-916O11.3 RP11-315D13.1 BCAP29 RP11-438N5.4 AC005077.8

Transcription factor: ZNF800 (zinc finger protein 800)
